GPR18 (Homo sapiens): relations recorded in MSigDB transcription factor motif sets

GPR18 has its expression controlled by CEBPG; ETS2; FOXF2; FOXJ1; FOXO1; FOXO4; GFI1; STAT1; STAT2.